umbilical vein endothelium
Homo sapiens, Harmonizome dataset TISSUES Curated Tissue Protein Expression Evidence Scores

Set type: tissue
Association: protein-tissue associations by integrating evidence from manual literature curation
Measurement: association by literature curation

Genes (46):
- FIBP (FGF1 intracellular binding protein)
- ARL1 (ARF like GTPase 1)
- RIPK1 (receptor interacting serine/threonine kinase 1)
- TNFAIP2 (TNF alpha induced protein 2)
- SMAD7 (SMAD family member 7)
- AKAP12 (A-kinase anchoring protein 12)
- TXNDC17 (thioredoxin domain containing 17)
- MYLK (myosin light chain kinase)
- TNFRSF25 (TNF receptor superfamily member 25)
- NDOR1 (NADPH dependent diflavin oxidoreductase 1)
- ANGPT2 (angiopoietin 2)
- VWF (von Willebrand factor)
- CHST2 (carbohydrate sulfotransferase 2)
- NDST1 (N-deacetylase and N-sulfotransferase 1)
- P4HA3 (prolyl 4-hydroxylase subunit alpha 3)
- ARL4A (ARF like GTPase 4A)
- CCN2 (cellular communication network factor 2)
- SCARF1 (scavenger receptor class F member 1)
- ADD2 (adducin 2)
- JAG1 (jagged canonical Notch ligand 1)
- FN1 (fibronectin 1)
- PDE4D (phosphodiesterase 4D)
- ZRANB1 (zinc finger RANBP2-type containing 1)
- ANXA2 (annexin A2)
- HERPUD1 (homocysteine inducible ER protein with ubiquitin like domain 1)
- BMAL2 (basic helix-loop-helix ARNT like 2)
- S1PR1 (sphingosine-1-phosphate receptor 1)
- ZNF71 (zinc finger protein 71)
- ESM1 (endothelial cell specific molecule 1)
- ACE (angiotensin I converting enzyme)
- FADD (Fas associated via death domain)
- KCNIP2 (potassium voltage-gated channel interacting protein 2)
- NDRG1 (N-myc downstream regulated 1)
- RORA (RAR related orphan receptor A)
- EMCN (endomucin)
- ABI1 (abl interactor 1)
- STYX (serine/threonine/tyrosine interacting protein)
- PLTP (phospholipid transfer protein)
- SELE (selectin E)
- POLI (DNA polymerase iota)
- DGKE (diacylglycerol kinase epsilon)
- VCAM1 (vascular cell adhesion molecule 1)
- SKIL (SKI like proto-oncogene)
- CFLAR (CASP8 and FADD like apoptosis regulator)
- ECE1 (endothelin converting enzyme 1)
- CHST1 (carbohydrate sulfotransferase 1)
